Organism: Homo sapiens
Source: CellMarker 2.0
Tissue: Intestine
Condition: Colorectal Cancer

Marker genes (5):
- CD27 (CD27 molecule): experiment (PMID 34197832)
- CD40LG (CD40 ligand): experiment (PMID 34197832)
- CD79A (CD79a molecule): experiment (PMID 33463049)
- LOC102723407 (immunoglobulin heavy variable 4-38-2-like): reported as IgA; experiment (PMID 34197832)
- MS4A1 (membrane spanning 4-domains A1): reported as CD20; experiment (PMID 33463049, 34197832)

Cell type: B cell, Intestine, Colorectal Cancer
Cell Ontology: CL:0000236
Papers: Multiregion single-cell sequencing reveals the transcriptional landscape of the immune microenvironment of colorectal cancer. Clinical and translational medicine 2021 (PMID 33463049) | Immunogenomics of Colorectal Cancer Response to Checkpoint Blockade: Analysis of the KEYNOTE 177 Trial and Validation Cohorts. Gastroenterology 2021 (PMID 34197832)
